# GOMF_SHORT_CHAIN_FATTY_ACYL_COA_DEHYDROGENASE_ACTIVITY

Organism: Mus musculus
Source: MSigDB 2026.2.Mm, GO molecular function

short-chain fatty acyl-CoA dehydrogenase activity

Members (5):
- Acad8 (acyl-Coenzyme A dehydrogenase family, member 8)
- Acadm (acyl-Coenzyme A dehydrogenase, medium chain)
- Acads (acyl-Coenzyme A dehydrogenase, short chain)
- Acadsb (acyl-Coenzyme A dehydrogenase, short/branched chain)
- Ivd (isovaleryl coenzyme A dehydrogenase)

Exact source: GO:0016937
